GO term: type B pancreatic cell maturation
Species: Rattus norvegicus
Database: Gene Ontology annotations
Description: A developmental process, independent of morphogenetic (shape) change, that is required for a type B pancreatic cell to attain its fully functional state. A type B pancreatic cell is a cell located towards center of the islets of Langerhans that secretes insulin.
Identifier: GO:0072560
Synonyms: pancreatic B cell maturation; pancreatic beta cell maturation
Parent terms: is a epithelial cell maturation; part of type B pancreatic cell development
Aspect: biological process
Evidence codes: IEA electronic annotation; ISO sequence orthology

Genes annotated directly (1):
- Rfx3 (regulatory factor X3): involved in, IEA; ISO
